mpk-1
Caenorhabditis elegans, WormEnrichr library PPI Hubs BioGRID 2018

Set type: interaction partners of the named gene

Genes (61):
Y42H9AR.1, Y57A10A.24, ess-2, col-20, aps-1, rbmx-2, mig-5, K04G7.1, dhps-1, skp-1, lmn-1, gld-1, K06H6.1, dnj-10, F26E4.7, ifc-2, ifa-1, flh-1, F10E9.3, unc-98, thum-1, sipa-1, figl-1, F54D5.5, C49C3.7,
gla-3, git-1, mek-2, mel-11, W10D9.3, sas-5, Y57G11C.22, CC8.1, rskn-1, spdl-1, lst-1, zfp-3, nfm-1, eftu-2, nfya-1, mua-6, cku-80, gck-1, C49A9.6, lin-1, R02F2.5, ifo-1, unc-43, atn-1, B0464.9,
npp-9, mlc-4, K04G2.10, gls-1, deb-1, nhr-64, F54D5.7, F33H2.6, haly-1, csn-5, nhr-69
